# regulation of chromatin organization (GO:1902275)

Organism: Drosophila melanogaster
Source: FlyEnrichr library GO Biological Process GeneRIF
Set type: genes linked to the term through PubMed papers that mention both

Genes (12):
shep Iswi CTCF pita Dref Lam Kdm4A 192347 AGO2 Atf3 Chro Nup98-96
